microRNA set: mRNA splice site selection (GO:0006376)
Species: Mus musculus
Database: miEAA, GO Annotations indirect mature

microRNAs (76):
mmu-miR-129-5p mmu-miR-3072-3p mmu-miR-743a-3p mmu-miR-1952 mmu-miR-5126 mmu-miR-290a-5p mmu-miR-452-3p mmu-miR-3473c mmu-miR-3089-5p mmu-miR-694 mmu-miR-669g mmu-miR-26a-5p mmu-miR-292a-5p mmu-miR-709 mmu-miR-17-5p mmu-miR-302d-3p mmu-miR-425-5p mmu-miR-384-3p mmu-miR-1195 mmu-miR-136-5p mmu-miR-149-5p mmu-miR-329-3p mmu-miR-19b-3p mmu-miR-124-3p mmu-miR-1197-3p
mmu-miR-133b-3p mmu-miR-298-5p mmu-miR-1843b-5p mmu-miR-212-5p mmu-let-7b-5p mmu-miR-758-3p mmu-miR-706 mmu-miR-34b-5p mmu-miR-1894-3p mmu-miR-432 mmu-miR-302a-3p mmu-miR-669f-3p mmu-miR-362-3p mmu-miR-181a-5p mmu-miR-674-5p mmu-miR-3082-5p mmu-miR-362-5p mmu-miR-3969 mmu-miR-3473d mmu-miR-717 mmu-miR-291a-3p mmu-miR-302b-3p mmu-miR-24-3p mmu-miR-295-3p mmu-miR-712-5p
mmu-miR-450b-5p mmu-miR-686 mmu-miR-466i-3p mmu-miR-297a-5p mmu-miR-3097-3p mmu-miR-1199-5p mmu-miR-343 mmu-miR-541-5p mmu-miR-190a-5p mmu-miR-30e-5p mmu-miR-23b-3p mmu-miR-871-5p mmu-miR-105 mmu-miR-223-3p mmu-miR-132-3p mmu-miR-33-5p mmu-miR-294-3p mmu-miR-340-5p mmu-miR-876-5p mmu-miR-539-5p mmu-miR-9-5p mmu-miR-139-5p mmu-miR-743b-3p mmu-miR-5135 mmu-miR-23a-3p
mmu-miR-665-3p
